cytoplasmic side of early endosome membrane
Canis lupus familiaris, Gene Ontology annotations

The leaflet of the early endosome membrane that faces the cytoplasm, including any protein embedded in, attached to, or peripherally associated with it.

Identifier: GO:0098559
Synonyms: external leaflet of early endosome membrane; external side of early endosome membrane
Parent terms: is a cytoplasmic side of endosome membrane; part of early endosome membrane
Aspect: cellular component
Evidence codes: IEA electronic annotation

Genes annotated directly (1):
- RAB5A (RAB5A, member RAS oncogene family): located in, IEA
